microRNA set: DNA demethylation (GO:0080111)
Species: Homo sapiens
Database: miEAA, GO Annotations indirect mature

microRNAs (346):
hsa-miR-607, hsa-miR-676-5p, hsa-miR-3934-3p, hsa-miR-4667-5p, hsa-let-7a-3p, hsa-miR-22-3p, hsa-miR-4775, hsa-miR-4263, hsa-miR-3151-5p, hsa-miR-122-5p, hsa-miR-323b-5p, hsa-miR-32-5p, hsa-miR-4779, hsa-miR-363-3p, hsa-miR-216a-3p, hsa-miR-125b-5p, hsa-miR-4712-3p, hsa-miR-4650-5p, hsa-miR-6867-3p, hsa-miR-8062, hsa-miR-4514, hsa-miR-640, hsa-miR-4487, hsa-miR-5571-5p, hsa-miR-3065-5p,
hsa-miR-3944-3p, hsa-miR-212-5p, hsa-miR-6512-3p, hsa-miR-128-3p, hsa-miR-3677-3p, hsa-miR-27a-5p, hsa-miR-4498, hsa-miR-494-5p, hsa-miR-608, hsa-miR-7703, hsa-miR-4266, hsa-miR-1297, hsa-miR-4513, hsa-miR-27b-3p, hsa-miR-21-5p, hsa-miR-590-3p, hsa-miR-548ao-3p, hsa-miR-154-5p, hsa-miR-627-3p, hsa-miR-6516-5p, hsa-miR-6840-3p, hsa-miR-6745, hsa-miR-26b-5p, hsa-miR-6736-3p, hsa-miR-6846-5p,
hsa-miR-1197, hsa-miR-1307-3p, hsa-miR-6738-5p, hsa-miR-423-5p, hsa-miR-100-5p, hsa-miR-125a-5p, hsa-miR-5693, hsa-miR-6832-5p, hsa-miR-605-3p, hsa-miR-5696, hsa-miR-6848-5p, hsa-miR-484, hsa-miR-143-5p, hsa-miR-6824-5p, hsa-miR-483-5p, hsa-miR-4710, hsa-miR-3646, hsa-miR-6843-3p, hsa-miR-558, hsa-miR-4283, hsa-miR-6878-3p, hsa-miR-2110, hsa-miR-4492, hsa-miR-6764-5p, hsa-miR-8089,
hsa-miR-4726-3p, hsa-miR-4768-3p, hsa-miR-4693-3p, hsa-miR-6731-5p, hsa-miR-5697, hsa-miR-3658, hsa-miR-6085, hsa-miR-3667-5p, hsa-miR-3972, hsa-miR-641, hsa-miR-564, hsa-miR-6720-5p, hsa-miR-6074, hsa-miR-4725-3p, hsa-miR-6884-5p, hsa-miR-1266-3p, hsa-miR-7-5p, hsa-miR-597-5p, hsa-miR-3160-3p, hsa-miR-4329, hsa-miR-504-3p, hsa-miR-6799-5p, hsa-miR-548ah-5p, hsa-miR-153-5p, hsa-miR-520g-3p,
hsa-miR-3065-3p, hsa-miR-1915-3p, hsa-miR-548b-3p, hsa-miR-508-5p, hsa-miR-6805-5p, hsa-miR-6890-3p, hsa-miR-3614-5p, hsa-miR-4762-5p, hsa-miR-2053, hsa-miR-493-5p, hsa-miR-6779-5p, hsa-miR-548o-3p, hsa-miR-576-5p, hsa-miR-3686, hsa-miR-92a-3p, hsa-miR-6782-5p, hsa-miR-20a-5p, hsa-miR-4433a-3p, hsa-miR-141-3p, hsa-miR-4695-5p, hsa-miR-455-3p, hsa-miR-8079, hsa-miR-4641, hsa-miR-25-3p, hsa-miR-106b-3p,
hsa-miR-2909, hsa-miR-148a-5p, hsa-miR-3145-5p, hsa-miR-5587-3p, hsa-miR-29b-3p, hsa-miR-208b-3p, hsa-miR-6780a-5p, hsa-miR-30a-5p, hsa-miR-3664-3p, hsa-miR-499a-5p, hsa-miR-6780b-5p, hsa-miR-1225-3p, hsa-miR-1249-5p, hsa-miR-1972, hsa-miR-7106-5p, hsa-miR-208a-3p, hsa-miR-3681-3p, hsa-miR-6763-3p, hsa-miR-454-3p, hsa-miR-29a-3p, hsa-miR-7110-3p, hsa-miR-4726-5p, hsa-miR-3689a-3p, hsa-miR-7977, hsa-miR-550b-2-5p,
hsa-miR-6744-3p, hsa-miR-4640-5p, hsa-miR-6511a-5p, hsa-miR-1914-3p, hsa-miR-195-5p, hsa-miR-6817-3p, hsa-miR-5587-5p, hsa-miR-101-3p, hsa-miR-1273h-5p, hsa-miR-3153, hsa-miR-4483, hsa-miR-1226-5p, hsa-miR-877-5p, hsa-miR-1233-3p, hsa-miR-6834-5p, hsa-miR-29c-3p, hsa-miR-4489, hsa-miR-1253, hsa-miR-10a-5p, hsa-miR-3150b-5p, hsa-miR-505-3p, hsa-miR-4278, hsa-miR-192-5p, hsa-miR-4446-5p, hsa-miR-8085,
hsa-miR-6849-3p, hsa-miR-98-5p, hsa-miR-3924, hsa-miR-20b-5p, hsa-miR-30b-3p, hsa-miR-6785-5p, hsa-miR-4673, hsa-miR-3679-3p, hsa-miR-215-5p, hsa-miR-3122, hsa-miR-3136-5p, hsa-miR-190a-3p, hsa-miR-218-2-3p, hsa-miR-4267, hsa-miR-4678, hsa-miR-766-3p, hsa-miR-4743-5p, hsa-miR-3177-3p, hsa-miR-3150a-5p, hsa-miR-6089, hsa-miR-758-5p, hsa-miR-15b-5p, hsa-miR-6873-3p, hsa-miR-367-3p, hsa-miR-378a-5p,
hsa-miR-3135b, hsa-miR-4284, hsa-miR-93-5p, hsa-miR-762, hsa-miR-6813-3p, hsa-miR-4700-5p, hsa-miR-5001-5p, hsa-miR-8060, hsa-miR-1202, hsa-miR-583, hsa-miR-6857-3p, hsa-miR-185-5p, hsa-miR-1976, hsa-miR-3613-3p, hsa-miR-27a-3p, hsa-miR-1911-3p, hsa-miR-212-3p, hsa-miR-3155b, hsa-let-7b-5p, hsa-miR-4768-5p, hsa-miR-6821-3p, hsa-miR-3689b-3p, hsa-miR-374a-5p, hsa-miR-4422, hsa-miR-3184-5p,
hsa-miR-335-3p, hsa-miR-5011-5p, hsa-miR-1277-5p, hsa-miR-3194-5p, hsa-miR-4325, hsa-miR-3973, hsa-miR-519d-5p, hsa-miR-584-5p, hsa-miR-16-5p, hsa-miR-6732-3p, hsa-miR-3165, hsa-miR-3662, hsa-miR-4732-5p, hsa-miR-193b-3p, hsa-miR-383-3p, hsa-miR-421, hsa-miR-4272, hsa-miR-7855-5p, hsa-miR-24-3p, hsa-miR-30c-1-3p, hsa-miR-450a-1-3p, hsa-miR-935, hsa-miR-1305, hsa-miR-4511, hsa-miR-520h,
hsa-miR-6788-5p, hsa-miR-6835-3p, hsa-miR-4638-5p, hsa-miR-6499-3p, hsa-miR-4430, hsa-miR-193a-3p, hsa-miR-4735-5p, hsa-miR-1252-3p, hsa-miR-887-5p, hsa-miR-3652, hsa-miR-132-3p, hsa-miR-5186, hsa-miR-4645-5p, hsa-miR-6733-5p, hsa-miR-6809-3p, hsa-miR-31-3p, hsa-miR-4524b-3p, hsa-miR-4707-5p, hsa-miR-26a-5p, hsa-miR-1293, hsa-miR-3675-5p, hsa-miR-3609, hsa-miR-363-5p, hsa-miR-338-3p, hsa-miR-335-5p,
hsa-miR-92b-3p, hsa-miR-519d-3p, hsa-miR-4271, hsa-miR-34b-3p, hsa-miR-4729, hsa-miR-3671, hsa-miR-6739-5p, hsa-miR-3155a, hsa-miR-1910-3p, hsa-miR-5194, hsa-miR-6833-3p, hsa-miR-6134, hsa-miR-4651, hsa-miR-6848-3p, hsa-miR-185-3p, hsa-miR-6790-3p, hsa-miR-6734-5p, hsa-miR-3148, hsa-miR-6770-5p, hsa-miR-4437, hsa-miR-6883-3p, hsa-miR-1323, hsa-miR-5008-5p, hsa-miR-142-3p, hsa-miR-17-5p,
hsa-miR-485-5p, hsa-miR-6878-5p, hsa-miR-4778-5p, hsa-miR-135a-3p, hsa-miR-99a-5p, hsa-miR-6789-5p, hsa-miR-6855-3p, hsa-miR-4753-3p, hsa-miR-6813-5p, hsa-miR-6744-5p, hsa-miR-5584-5p, hsa-miR-205-3p, hsa-miR-4668-5p, hsa-miR-129-5p, hsa-miR-4692, hsa-miR-331-5p, hsa-miR-10b-5p, hsa-miR-665, hsa-miR-6801-5p, hsa-miR-4728-5p, hsa-miR-1306-5p, hsa-miR-181c-3p, hsa-miR-4757-5p, hsa-miR-6807-5p, hsa-miR-3689c,
hsa-miR-6797-5p, hsa-miR-3913-5p, hsa-miR-4439, hsa-miR-1227-3p, hsa-miR-410-5p, hsa-miR-106b-5p, hsa-miR-4738-5p, hsa-miR-6513-5p, hsa-miR-149-3p, hsa-miR-3617-5p, hsa-miR-6500-3p, hsa-miR-629-3p, hsa-miR-7159-5p, hsa-miR-15a-5p, hsa-miR-4465, hsa-miR-30c-2-3p, hsa-miR-3674, hsa-miR-3621, hsa-miR-1245a, hsa-miR-6883-5p, hsa-miR-4524a-3p
